Organism: Caenorhabditis elegans
Source: Alliance of Genome Resources disease annotations
Evidence codes: IEA electronic annotation

Associated genes (1):
- zipt-15 (Zinc transporter ZIP8): implicated via orthology, IEA based on SLC39A14 (Hsa)

Further genes annotated to more specific terms (24):
abts-4, C09B8.4, C24A3.1, cah-3, cah-5, cah-6, clh-5, clh-6, cup-14, cup-15, hlh-30, lem-2, lrk-1, mek-2, rpc-2, T10B11.5, T10B11.6, T24H10.4, unc-32, ver-1, ver-3, vha-5, vha-6, vha-7

Disease: osteosclerosis
A bone remodeling disease that results in abnormal elevated bone density or mass.
Identifier: DOID:4254
Synonyms: osteoscleroses
Parent terms: is a bone remodeling disease
Child terms with annotated genes: hypomyelinating leukodystrophy 8 (1); craniodiaphyseal dysplasia (4); osteosclerotic metaphyseal dysplasia (1); Osteopoikilosis (1); osteopetrosis (17); melorheostosis (1); Camurati-Engelmann disease (1)
